DUS1L (Homo sapiens): relations recorded in curated interaction databases

DUS1L interacts with CAMK2B (IntAct/BioGRID) [PMID 32296183]; CAMK2G (IntAct/BioGRID) [PMID 32296183]; CCT6A (BioGRID) [PMID 35271311]; CDKN1A (BioGRID) [PMID 35831314]; CUL3 (BioGRID) [PMID 35563538]; DAPK1 (IntAct/BioGRID) [PMID 29513927]; FLAD1 (BioGRID) [PMID 33961781]; FOXD3 (BioGRID) [PMID 33961781]; HJURP (IntAct/BioGRID) [PMID 26186194, 28514442]; MEOX2 (BioGRID) [PMID 32296183]; OGT (BioGRID) [PMID 32994395]; PLEKHA4 (BioGRID) [PMID 31091453]; SRPK1 (IntAct) [PMID 23602568]; SSB (BioGRID) [PMID 35271311]; THUMPD2 (BioGRID) [PMID 35831314]; TOP3B (BioGRID) [PMID 35748872]; ZRANB1 (BioGRID) [PMID 35944360].